Organism: Rattus norvegicus
Source: TISSUES (Jensen lab), knowledge channel; confidence from 1 to 5
Aspect: BrendaTissueOBO

Genes annotated directly: confidence 4, UniProtKB-RC (158):
Adissp, Aga, Ahsg, Ambp, Anks6, Ap2s1, Arl11, Arl4a, Arln, Arpc5l, Art2b, Atg4b, Baiap2l1, Blmh, Blnk, Bmyc, Btla, C11h3orf38, Capn13, Casp1, Cblb, Cbr1l2, Ccndbp1, Ccnq, Ccs,
Cd14, Cdc20, Cdc42se1, Cdk10, Cdk20, Cep41, Clic2, Clybl, Cmpk1, Cnot11, Crlf2, Crp, Csnk2a1, Ctse, Cxcr3, Cxcr5, Cyp2j10, Czib, Dctpp1, Dnajc10, Dnase1l3, Dnase2, Dpep2, Dtnbp1, Eef1a1,
Eef1g, Egfl7, Eif3i, Emp3, Fcmr, Fcnb, Fcrla, Fis1, Fkbp8, Fmc1, Fra10ac1, Gba2, Golim4, Harbi1, Haus8, Hdac8, Hikeshi, Hmgb2, Hmgb2-2, Hpgds, Hspbap1, Icos, Il34, Jagn1, Jak3,
Lax1, Lmf2, LOC100912030, Lrrc14, Lysmd3, Mat1a, Mcts1, Mettl24, Mitd1, Mlec, Mpv17, Mrpl36, Msrb2, Mtfr2, Mtpn, Mup4l1, Nabp1, Nadk2, Neurl3, Nid2, Nisch, Nono, Nras, Nrros, Nudt21,
Oga, Pcsk7, Pih1d1, Piwil4, Pla2g2a, Plek, Plekho1, Pop4, Psenen, Psmb10, Ptma, Ptmal5, Ptms, Ptpn2, Ptpre, Rbm5, Rgs19, Ripk3, Rnf5, Rpl37a-ps1, Rpp40, Rps2, S100a8, S100a9, Sbno1,
Sdhaf1, Sec22b, Setmar, Sh3yl1, Sit1, Ska2, Slc30a7, Slc38a9, Smpd2, Snapc3, Snx20, Spi1, Spib, Sptssa, Stimate, Stx5, Sub1, Tefm, Tm7sf3, Tmem231, Tmt1b, Tpp1, Trafd1, Ubr4, Uqcrh,
Usp10, Vamp3, Vcam1, Vma12, Wdr89, Yars1, Zcchc10, Zmynd19

Further genes annotated to more specific terms (1):
- Rplp0 (ribosomal protein lateral stalk subunit P0)

Term: spleen
A highly vascular ductless organ that is located in the left abdominal region near the stomach or intestine of most vertebrates and is concerned with final destruction of red blood cells, filtration and storage of blood, and production of lymphocytes.
Identifier: BTO:0001281
Parent terms: is a lymphoid tissue; is a viscus; part of immune system
Child terms with annotated genes: dendritic cell (1)
